Organism: Danio rerio
Source: Gene Ontology annotations
Aspect: biological process
Evidence codes: IBA biological aspect of ancestor; IDA direct assay; IEA electronic annotation; IMP mutant phenotype; ISS sequence or structural similarity

Genes annotated directly (19):
- smc2 (structural maintenance of chromosomes 2): acts upstream of or within, IMP PMID:34572426
- hdac1 (histone deacetylase 1): acts upstream of or within, IMP PMID:37149988
- sprtn (SprT-like N-terminal domain): acts upstream of or within, IMP PMID:25261934 | involved in, IEA; ISS
- ercc6 (ERCC excision repair 6, chromatin remodeling factor): acts upstream of or within, IMP PMID:26100862
- helb (DNA helicase B): involved in, IBA; IEA
- atm (ATM serine/threonine kinase): acts upstream of or within, IMP PMID:15743681 | involved in, IEA
- inip (ints3 and nabp interacting protein): involved in, IEA; ISS
- wdr48b (WD repeat domain 48b): involved in, ISS; IEA
- brat1 (BRCA1 associated ATM activator 1): involved in, IEA; ISS; IBA
- rrm2b (ribonucleotide reductase M2 b): acts upstream of or within, IDA PMID:21194559
- rnf8 (ring finger protein 8, E3 ubiquitin protein ligase): involved in, IEA; ISS
- h2ax (H2A.X variant histone): acts upstream of or within, IDA PMID:18974873
- hpf1 (histone PARylation factor 1): involved in, IEA; ISS
- cep290 (centrosomal protein 290): acts upstream of or within, IMP PMID:26301811
- topbp1 (DNA topoisomerase II binding protein 1): acts upstream of or within, IMP PMID:26131719
- cep164 (centrosomal protein 164): acts upstream of or within, IMP PMID:22863007; IMP PMID:25340510
- chek2 (checkpoint kinase 2): acts upstream of or within, IDA PMID:18974873
- yars1 (tyrosyl-tRNA synthetase 1): acts upstream of or within, IMP PMID:25284223
- tipin (timeless interacting protein): involved in, IEA; IBA

Genes annotated directly: involved in, ISS; IBA (6):
- baz1b (bromodomain adjacent to zinc finger domain, 1B)
- chd1l (chromodomain helicase DNA binding protein 1 like)
- dcph1
- ube2t (ubiquitin-conjugating enzyme E2T (putative))
- vrk1 (VRK serine/threonine kinase 1)
- zdhhc16a (zDHHC palmitoyltransferase 16a)

Genes annotated directly: involved in, ISS (20):
ccnd1 samhd1a waca rbm24a polb mettl3 rnf168 nabp1a rnf169 vcp mrnip tp53 usp16 batf ints3 dtl bkgd chchd6a mastl nsmce1

Genes annotated directly: involved in, IBA (23):
ighmbp2, shprh, etaa1b, zgc:86598, helz2b, susd6, helz2a, uba6, macrod2, fanci, ppp4r3a, smg1, cdkn1a, csnk2a2b, vrk2, zdhhc16b, trip12, macrod1, mdc1, cgasa, cul4b, zgc:152863, uba1

Genes annotated directly: involved in, IEA (16):
casp9, cul4a, gcna, ino80, kin, mbd4, nbn, paxip1, pclaf, pidd1, pms2, pnkp, rev1, rev3l, si:ch211-141o9.10, wdr48a

Further genes annotated to more specific terms (205):
gtf2h5, msh3, alkbh3, tdp2b, uacaa, hrob, rad21b, smug1, terf2, mre11a, kat5b, top3a, slx4, e2f7, ppp4cb, polq, prkdc, wrn, cdca5, nhej1, fto, swsap1, aktip, ungb, actr8,
adprs, fancb, chek1, rmi1, parp1, xrcc4, cpdp, ticrr, ppp4ca, rpa1, rtel1, ap5s1, ube2v2, cep63, rps6kal, faap24, nme3, rad54b, pms1, wdhd1, hic1, faap100, smarcad1b, bard1, ercc3,
fam111a.1, xrcc5, pold4, ogg1, toporsb, fan1, fancc, si:dkey-29h14.10, mpnd, bcl2l16, rfc2, eepd1, kdm1a, spata22, slx1b, mpg, rad52, sfr1, polh, hltf, rad51d, dclre1c, brcc3, si:dkey-29j8.3, gtf2h3,
msh4, sycp1, xrcc2, bag6l, gins4, tonsl, alkbh2, meiob, atr, palb2, lig1, tdg.2, babam1, cenpx, tmem109, pif1, ufl1, dclre1b, prdm9, mcm8, nthl1, xpc, polr2i, ctps1a, usp3,
pcna, recql4, pole, xrcc1, brip1, fen1, rfc1, nabp2, aplf, ddb2, kmt5b, park7, trip13, cdc45, smarcal1, rbbp8, helq, smarcad1a, rmi2, tex264b, cdc7, pola1, rbbp8nl, abraxas1, firrm,
sirt7, polk, trrap, zswim7, mlh3, dntt, rad23b, zfyve26, aptx, rfwd3, dclre1a, rad23ab, uimc1, phlda3, uvssa, ercc6l2, mcm9, tdp1, smchd1, usp10, atrip, rad54l, eme2, exo1, rad17,
rad50, smc5, usp45, rhno1, ercc5, mlh1, dtymk, recql5, rad9a, bcl2b, cry-dash, timeless, tdp2a, eif2ak4, mcm3, usp28, lig3, apex1, parp2, tp53bp1, xrcc6, blm, mcmdc2, mus81, fancm,
swi5, mgmt, babam2, msh5, primpol, mms22l, rad21a, mad2l2, neil3, recql, nipbla, ep400, si:dkey-74k8.4, si:dkey-119f1.1, brca2, zgc:110269, neurl4, mta1, pold3, terf2ip, rad9b, mcm2, mutyh, ascc3, vcpip1,
exo5, ttf2, rad51, nipblb, toporsa

GO term: DNA damage response
Any process that results in a change in state or activity of a cell (in terms of movement, secretion, enzyme production, gene expression, etc.) as a result of a stimulus indicating damage to its DNA from environmental insults or errors during metabolism.
Identifier: GO:0006974
Synonyms: cellular DNA damage response; cellular response to DNA damage stimulus; response to genotoxic stress
Parent terms: is a cellular response to stress
Child terms with annotated genes: DNA repair (204); DNA damage tolerance (10); intrinsic apoptotic signaling pathway in response to DNA damage (16); signal transduction in response to DNA damage (34); telomere maintenance in response to DNA damage (4); DNA repair-dependent chromatin remodeling (10)
